# Thioperamide

Organism: Homo sapiens
Source: DSigDB
Evidence: PubChem bioassay activity

Targets (5):
- CYP1A2 (cytochrome P450 family 1 subfamily A member 2)
- CYP2C19 (cytochrome P450 family 2 subfamily C member 19): Potency 0.0316 uM; Potency 0.1259 uM
- CYP2C9 (cytochrome P450 family 2 subfamily C member 9): Potency 0.1585 uM; Potency 0.5012 uM
- CYP2D6 (cytochrome P450 family 2 subfamily D member 6 (gene/pseudogene)): Potency 12.5893 uM; Potency 15.8489 uM
- CYP3A4 (cytochrome P450 family 3 subfamily A member 4): Potency 0.0794 uM; Potency 0.631 uM
